Organism: Homo sapiens
Source: Gene Ontology annotations
Aspect: molecular function
Evidence codes: IDA direct assay

Genes annotated directly (1):
- IL18 (interleukin 18): enables, IDA PMID:14528293; IDA PMID:25500532; IDA PMID:37993714

GO term: interleukin-18 receptor binding
Binding to an interleukin-18 receptor.
Identifier: GO:0045515
Parent terms: is a cytokine receptor binding
